Gene set: ZNF704
Species: Homo sapiens
Database: Enrichr library BioPlex 2017
Set type: proteins that physically interact with the named protein or belong to its complex
Resource: http://bioplex.hms.harvard.edu/

Genes (17):
ARID4A ARID4B BRMS1 BRMS1L BTRC CUL1 DCP1B FBXW11 FBXW5 IMPDH1 ING2 SAP130 SAP30 SAP30L SIN3A SUDS3 TPM2
